# Carcinosarcoma

Organism: Homo sapiens
Source: Enrichr library DisGeNET
Set type: genes associated with a disease
Resource: https://www.disgenet.org

Genes (49):
ALK ANG ANGPT2 BRCA1 CCND1 CDK4 CDKN2A CHP1 CLDN3 CLDN4 CTAG1B DCTN3 DYNC1H1 EGF EGFR ERBB2 F2R FGFR2 FOXA2 HMGA2 HTC2 IGF2 KIT KRAS MAGEA4
MDM2 MET MKI67 MLH1 MME MSH2 NME1 PDGFRA PHB2 PIK3CA PPP2R1A PTCH1 PTEN SMARCB1 SOX9 TACSTD2 TGFB1 TOP1 TP53 VEGFA VIM VPS51 WG XRCC2
